Organism: Homo sapiens
Source: CellMarker 2.0
Tissue: Undefined
Condition: Colorectal Cancer

Marker genes (1):
- SSEA-3: experiment (PMID 23175153)

Cell type: Cancer cell, Undefined, Colorectal Cancer
Cell Ontology: CL:0001064
Papers: SSEA-3 as a novel amplifying cancer cell surface marker in colorectal cancers. International journal of oncology 2012 (PMID 23175153)
